# Recurrent Hepatocellular Carcinoma

Organism: Homo sapiens
Source: Harmonizome dataset DisGeNET Gene-Disease Associations
Set type: disease
Association: gene-disease associations curated from genetic association studies
Measurement: genetic association by data aggregation from genome-wide association and other genetic association studies

Genes (11):
- AFP (alpha fetoprotein)
- ANGPT2 (angiopoietin 2)
- CTNNB1 (catenin beta 1)
- FBN2 (fibrillin 2)
- GGTLC1 (gamma-glutamyltransferase light chain 1)
- HSPA4 (heat shock protein family A (Hsp70) member 4)
- KRT5 (keratin 5)
- LOC102724197 (inactive glutathione hydrolase 2)
- SMUG1 (single-strand-selective monofunctional uracil-DNA glycosylase 1)
- TP53 (tumor protein p53)
- ZNF148 (zinc finger protein 148)

Link: https://www.disgenet.org/browser/0/1/0/C0861876
